IGF2BP1 (Homo sapiens): relations recorded in curated interaction databases

IGF2BP1 interacts with AATF (BioGRID) [PMID 31363146]; ACE2 (BioGRID) [PMID 36057605]; ACTC1 (BioGRID) [PMID 30890647]; AGO1 (IntAct/BioGRID) [PMID 17932509, 29395067]; AGO2 (IntAct/BioGRID) [PMID 17932509, 29395067]; AGO4 (IntAct/BioGRID) [PMID 19167051]; AHCY (IntAct) [PMID 28877994]; ALG13 (BioGRID) [PMID 29395067]; ANLN (BioGRID) [PMID 31586073]; APOBEC3B (BioGRID) [PMID 34004371]; ARAF (BioGRID) [PMID 29777862]; ARHGAP24 (BioGRID) [PMID 36168627]; ARHGDIA (IntAct/BioGRID) [PMID 17353931]; ARL10 (BioGRID) [PMID 35844135]; ARMC5 (BioGRID) [PMID 35687106]; ARRB2 (IntAct/BioGRID) [PMID 17620599]; ATF1 (BioGRID) [PMID 35271311]; ATP6V1H (BioGRID) [PMID 35271311]; ATXN2 (BioGRID) [PMID 29395067]; AURKA (BioGRID) [PMID 23443559]; BAG1 (BioGRID) [PMID 34428256]; BAG3 (BioGRID) [PMID 23824909]; BAP1 (BioGRID) [PMID 35446349]; BIN1 (BioGRID) [PMID 31815296]; BIRC2 (BioGRID) [PMID 19893574, 24704827].
IGF2BP1 interacts with BIRC3 (BioGRID) [PMID 30948266]; BRD7 (BioGRID) [PMID 30940648]; BTF3 (BioGRID) [PMID 33644029]; BTRC (BioGRID) [PMID 16778892, 36199071]; C8orf82 (BioGRID) [PMID 32877691]; CAND1 (IntAct/BioGRID) [PMID 21145461]; CAPRIN1 (BioGRID) [PMID 29395067]; CAPZB (BioGRID) [PMID 35271311]; CBX6 (IntAct/BioGRID) [PMID 21282530]; CBX8 (IntAct/BioGRID) [PMID 21282530]; CCAT1 (BioGRID) [PMID 34431227]; CCDC8 (BioGRID) [PMID 24711643]; CCNF (BioGRID) [PMID 36114006]; CCP110 (IntAct) [PMID 35709258]; CD2AP (BioGRID) [PMID 30581152]; CDC42 (BioGRID) [PMID 31478661]; CDK5RAP2 (IntAct) [PMID 35709258]; CDK9 (BioGRID) [PMID 17643375, 26209609]; CDKN1A (BioGRID) [PMID 23443559]; CELF1 (BioGRID) [PMID 29395067]; CELF2 (BioGRID) [PMID 29395067]; CEP135 (IntAct) [PMID 35709258]; CEP152 (IntAct) [PMID 35709258]; CEP170 (IntAct) [PMID 35709258]; CEP192 (IntAct) [PMID 35709258].
IGF2BP1 interacts with CEP250 (BioGRID) [PMID 23443559]; CEP63 (IntAct) [PMID 35709258]; CFTR (IntAct) [PMID 36012204]; CHD3 (BioGRID) [PMID 28977666]; CHD4 (BioGRID) [PMID 28977666]; CHMP4C (BioGRID) [PMID 31586073]; CIT (BioGRID) [PMID 31586073]; CLEC14A (BioGRID) [PMID 23979707]; CLTA (BioGRID) [PMID 35271311]; CNBP (IntAct/BioGRID) [PMID 17353931]; COPS5 (IntAct/BioGRID) [PMID 21145461]; CPEB1 (IntAct/BioGRID) [PMID 35140242]; CPEB4 (BioGRID) [PMID 29395067]; CPSF6 (BioGRID) [PMID 35271311]; CSDE1 (BioGRID) [PMID 29395067]; CSNK2A1 (DIP) [PMID 20543829]; CSNK2B (DIP) [PMID 20543829]; CTNNB1 (HPRD) [PMID 16778892]; CTTN (IntAct) [PMID 28877994]; CUL1 (IntAct/BioGRID) [PMID 21145461]; CUL2 (IntAct/BioGRID) [PMID 21145461]; CUL3 (IntAct/BioGRID) [PMID 21145461, 35563538]; CUL4A (IntAct/BioGRID) [PMID 21145461]; CUL4B (IntAct/BioGRID) [PMID 21145461]; CUL5 (IntAct/BioGRID) [PMID 21145461].
IGF2BP1 interacts with CUL7 (BioGRID) [PMID 24711643]; DAP3 (BioGRID) [PMID 29395067, 35271311]; DAZL (BioGRID) [PMID 29395067]; DCAF4 (BioGRID) [PMID 37689310]; DCAF7 (DIP) [PMID 20543829]; DDRGK1 (BioGRID) [PMID 32807901]; DDX1 (BioGRID) [PMID 29395067]; DDX21 (BioGRID) [PMID 35271311]; DDX3X (IntAct/BioGRID) [PMID 19029303, 29395067, 34445801]; DDX5 (BioGRID) [PMID 35271311]; DDX6 (BioGRID) [PMID 29395067, 35271311]; DHX30 (BioGRID) [PMID 32877691]; DHX9 (IntAct/BioGRID) [PMID 19029303, 35271311]; DICER1 (IntAct) [PMID 21858095]; DNAJC2 (BioGRID) [PMID 35271311]; DRG1 (BioGRID) [PMID 35271311]; DUSP14 (BioGRID) [PMID 28675297]; DUX4 (IntAct/BioGRID) [PMID 26816005]; ECT2 (BioGRID) [PMID 31586073]; EFTUD2 (BioGRID) [PMID 28515276]; EHMT2 (BioGRID) [PMID 30581152]; EIF3E (IntAct/BioGRID) [PMID 26496610]; EIF4ENIF1 (BioGRID) [PMID 29395067]; ELAVL1 (IntAct/BioGRID) [PMID 19029303, 26265008, 35271311]; ELAVL2 (IntAct/BioGRID) [PMID 28514442, 33961781].
IGF2BP1 interacts with ELAVL3 (BioGRID) [PMID 35271311]; ELAVL4 (BioGRID) [PMID 15086518]; FAF1 (BioGRID) [PMID 28443643]; FAM120A (BioGRID) [PMID 29395067, 35271311]; FAM120C (BioGRID) [PMID 29395067]; FAM98A (BioGRID) [PMID 29395067]; FBXO32 (BioGRID) [PMID 29142217]; FBXO6 (BioGRID) [PMID 22268729]; FERMT2 (BioGRID) [PMID 30581152]; FLOT1 (BioGRID) [PMID 30581152]; FLT1 (IntAct/BioGRID) [PMID 35384245]; FMR1 (IntAct/BioGRID) [PMID 26949739]; FN1 (BioGRID) [PMID 19738201]; FTSJ1 (IntAct) [PMID 17353931]; FUBP1 (BioGRID) [PMID 31553912]; FUBP3 (BioGRID) [PMID 29395067]; FUS (BioGRID) [PMID 35271311]; FZR1 (BioGRID) [PMID 33306668]; G3BP1 (BioGRID) [PMID 26777405, 29395067, 35271311]; G3BP2 (BioGRID) [PMID 29395067, 35271311]; GABARAP (IntAct) [PMID 20562859]; GABARAPL1 (IntAct) [PMID 20562859]; GABARAPL2 (IntAct) [PMID 20562859]; GLDC (BioGRID) [PMID 34244482]; GLI1 (BioGRID) [PMID 17925019].
IGF2BP1 interacts with GRB2 (IntAct/BioGRID) [PMID 21706016]; GRSF1 (BioGRID) [PMID 29395067, 32877691]; GSK3B (IntAct/BioGRID) [PMID 17353931]; GSPT2 (IntAct/BioGRID) [PMID 28514442]; H2BC3 (BioGRID) [PMID 27248496]; HAPSTR1 (BioGRID) [PMID 35776542]; HAUS2 (BioGRID) [PMID 23443559]; HDAC2 (BioGRID) [PMID 30737378]; HDAC5 (BioGRID) [PMID 21081666]; HDAC6 (BioGRID) [PMID 35676659]; HECTD1 (BioGRID) [PMID 33711283]; HELZ (BioGRID) [PMID 29395067]; HEXIM1 (BioGRID) [PMID 29845934]; HLA-B (IntAct) [PMID 17353931]; HNRNPA0 (BioGRID) [PMID 35271311]; HNRNPA1 (BioGRID) [PMID 17643375, 34079125, 35271311]; HNRNPA2B1 (IntAct/BioGRID) [PMID 19029303, 35271311]; HNRNPA3 (IntAct/BioGRID) [PMID 19029303, 35271311]; HNRNPAB (IntAct/BioGRID) [PMID 19029303, 35271311]; HNRNPC (BioGRID) [PMID 35271311]; HNRNPD (IntAct/BioGRID) [PMID 19029303, 35271311]; HNRNPDL (BioGRID) [PMID 35271311]; HNRNPK (IntAct/BioGRID) [PMID 19029303, 35271311]; HNRNPL (BioGRID) [PMID 35271311]; HNRNPR (BioGRID) [PMID 35271311].
IGF2BP1 interacts with HNRNPU (IntAct/BioGRID) [PMID 19029303, 26496610, 35271311]; HNRNPUL2 (BioGRID) [PMID 35271311]; HSPA1A (DIP) [PMID 20543829]; HSPA1B (DIP) [PMID 20543829]; HSPA5 (DIP) [PMID 20543829]; IFI16 (BioGRID) [PMID 31665637]; IFIT1 (BioGRID) [PMID 21642987]; IGF2BP2 (IntAct/BioGRID) [PMID 19029303, 26344197, 29395067, 35271311]; IGF2BP3 (IntAct/BioGRID) [PMID 19029303, 26344197, 29395067, 33961781, 35271311]; IKBKE (IntAct) [PMID 17353931]; ILF2 (BioGRID) [PMID 35271311]; ILF3 (IntAct/BioGRID) [PMID 19029303, 35271311]; ILK (IntAct/BioGRID) [PMID 17353931]; ITFG1 (BioGRID) [PMID 25437307]; ITGA4 (BioGRID) [PMID 22623428]; IVNS1ABP (BioGRID) [PMID 23825951]; JUN (IntAct) [PMID 25609649]; KCTD10 (BioGRID) [PMID 31280863]; KHDRBS2 (BioGRID) [PMID 17643375]; KIF14 (BioGRID) [PMID 31586073]; KIF1C (IntAct) [PMID 36931259]; KIF20A (BioGRID) [PMID 31586073]; KIF23 (BioGRID) [PMID 31586073]; KLF15 (IntAct/BioGRID) [PMID 35140242]; KLF16 (IntAct/BioGRID) [PMID 35140242].
IGF2BP1 interacts with KLF4 (IntAct/BioGRID) [PMID 35140242]; KLHL20 (BioGRID) [PMID 33961781]; L1TD1 (IntAct) [PMID 25702638]; LARP4 (BioGRID) [PMID 29395067]; LARP4B (BioGRID) [PMID 29395067]; LARP7 (BioGRID) [PMID 26725010, 29845934]; LATS1 (BioGRID) [PMID 35941108]; LGALS9 (BioGRID) [PMID 31995728]; LIN28A (IntAct/BioGRID) [PMID 24981860]; LRPPRC (IntAct/BioGRID) [PMID 19029303, 35271311]; LRRC59 (BioGRID) [PMID 32788342]; LRRK2 (IntAct) [PMID 31046837]; LSM12 (BioGRID) [PMID 29395067]; LSM14A (BioGRID) [PMID 29395067]; LSM14B (BioGRID) [PMID 29395067]; LYAR (IntAct) [PMID 17353931]; MAP1LC3A (IntAct) [PMID 20562859]; MAP1LC3B (IntAct) [PMID 20562859]; MAPT (IntAct) [PMID 35063084]; MARF1 (BioGRID) [PMID 29395067]; MATR3 (BioGRID) [PMID 29511296]; MBNL3 (BioGRID) [PMID 35271311]; MCRIP2 (BioGRID) [PMID 29395067]; MCU (BioGRID) [PMID 29395067]; MEPCE (BioGRID) [PMID 17643375, 29845934].
IGF2BP1 interacts with METTL17 (BioGRID) [PMID 32877691]; MEX3A (BioGRID) [PMID 29395067]; MEX3B (BioGRID) [PMID 29395067]; MEX3C (IntAct) [PMID 22863774]; MIR1-1 (BioGRID) [PMID 28431233]; MIR1-2 (BioGRID) [PMID 28431233]; MIR106A (BioGRID) [PMID 28431233]; MIR106B (BioGRID) [PMID 28431233]; MIR107 (BioGRID) [PMID 28431233]; MIR10B (BioGRID) [PMID 28431233]; MIR122 (BioGRID) [PMID 28431233]; MIR128-1 (BioGRID) [PMID 28431233]; MIR128-2 (BioGRID) [PMID 28431233]; MIR138-1 (BioGRID) [PMID 28431233]; MIR138-2 (BioGRID) [PMID 28431233]; MIR140 (BioGRID) [PMID 28431233]; MIR141 (BioGRID) [PMID 28431233]; MIR143 (BioGRID) [PMID 28431233]; MIR145 (BioGRID) [PMID 28431233]; MIR155 (BioGRID) [PMID 28431233]; MIR15A (BioGRID) [PMID 28431233]; MIR15B (BioGRID) [PMID 28431233]; MIR16-1 (BioGRID) [PMID 28431233]; MIR16-2 (BioGRID) [PMID 28431233]; MIR17 (BioGRID) [PMID 28431233].
IGF2BP1 interacts with MIR18A (BioGRID) [PMID 28431233]; MIR18B (BioGRID) [PMID 28431233]; MIR199A1 (BioGRID) [PMID 28431233]; MIR199A2 (BioGRID) [PMID 28431233]; MIR19A (BioGRID) [PMID 28431233]; MIR19B1 (BioGRID) [PMID 28431233]; MIR19B2 (BioGRID) [PMID 28431233]; MIR200A (BioGRID) [PMID 28431233]; MIR200B (BioGRID) [PMID 28431233]; MIR200C (BioGRID) [PMID 28431233]; MIR205 (BioGRID) [PMID 28431233]; MIR206 (BioGRID) [PMID 28431233]; MIR20A (BioGRID) [PMID 28431233]; MIR20B (BioGRID) [PMID 28431233]; MIR21 (BioGRID) [PMID 28431233]; MIR214 (BioGRID) [PMID 28431233]; MIR221 (BioGRID) [PMID 28431233]; MIR222 (BioGRID) [PMID 28431233]; MIR25 (BioGRID) [PMID 28431233]; MIR29A (BioGRID) [PMID 28431233]; MIR29B1 (BioGRID) [PMID 28431233]; MIR29B2 (BioGRID) [PMID 28431233]; MIR29C (BioGRID) [PMID 28431233]; MIR31 (BioGRID) [PMID 28431233]; MIR34A (BioGRID) [PMID 28431233].
IGF2BP1 interacts with MIR34B (BioGRID) [PMID 28431233]; MIR34C (BioGRID) [PMID 28431233]; MIR363 (BioGRID) [PMID 28431233]; MIR429 (BioGRID) [PMID 28431233]; MIR451A (BioGRID) [PMID 28431233]; MIR7-2 (BioGRID) [PMID 28431233]; MIR7-3 (BioGRID) [PMID 28431233]; MIR9-1 (BioGRID) [PMID 28431233]; MIR9-2 (BioGRID) [PMID 28431233]; MIR9-3 (BioGRID) [PMID 28431233]; MIR92A1 (BioGRID) [PMID 28431233]; MIR92A2 (BioGRID) [PMID 28431233]; MIR93 (BioGRID) [PMID 28431233]; MIR98 (BioGRID) [PMID 28431233]; MIRLET7A1 (BioGRID) [PMID 28431233]; MIRLET7A2 (BioGRID) [PMID 28431233]; MIRLET7A3 (BioGRID) [PMID 28431233]; MIRLET7B (BioGRID) [PMID 28431233]; MIRLET7C (BioGRID) [PMID 28431233]; MIRLET7D (BioGRID) [PMID 28431233]; MIRLET7E (BioGRID) [PMID 28431233]; MIRLET7F1 (BioGRID) [PMID 28431233]; MIRLET7F2 (BioGRID) [PMID 28431233]; MIRLET7G (BioGRID) [PMID 28431233]; MIRLET7I (BioGRID) [PMID 28431233].
IGF2BP1 interacts with MKRN1 (BioGRID) [PMID 26265008, 31640799]; MKRN2 (BioGRID) [PMID 29395067, 32460013]; MNDA (IntAct/BioGRID) [PMID 25665578]; MOV10 (IntAct/DIP/BioGRID) [PMID 20543829, 22658674, 29395067, 35271311]; MRPL1 (BioGRID) [PMID 35271311]; MRPL48 (BioGRID) [PMID 35271311]; MRPS10 (BioGRID) [PMID 35271311]; MRPS18B (BioGRID) [PMID 29395067]; MRPS22 (BioGRID) [PMID 29395067, 35271311]; MRPS23 (BioGRID) [PMID 29395067]; MRPS26 (BioGRID) [PMID 29395067]; MRPS27 (BioGRID) [PMID 29395067, 35271311]; MRPS28 (BioGRID) [PMID 29395067]; MRPS30 (BioGRID) [PMID 35271311]; MRPS31 (BioGRID) [PMID 29395067]; MRPS34 (IntAct/BioGRID) [PMID 28514442, 29395067]; MRPS6 (BioGRID) [PMID 35271311]; MRPS7 (BioGRID) [PMID 29395067, 35271311]; MRPS9 (BioGRID) [PMID 29395067]; MSI2 (BioGRID) [PMID 35271311]; MTERF3 (BioGRID) [PMID 32877691]; MTF1 (BioGRID) [PMID 28416769]; MYC (IntAct/BioGRID) [PMID 17314511, 35013218]; MYCN (BioGRID) [PMID 35013218]; NAA40 (BioGRID) [PMID 33916271].
IGF2BP1 interacts with NAPA (IntAct) [PMID 28877994]; NAPG (IntAct) [PMID 28877994]; NCBP3 (IntAct) [PMID 32960270]; NCEH1 (BioGRID) [PMID 30581152]; NCL (BioGRID) [PMID 27049334]; NDN (IntAct/BioGRID) [PMID 32529326]; NEDD8 (IntAct/BioGRID) [PMID 21145461]; NEK4 (IntAct/BioGRID) [PMID 25798074]; NF2 (BioGRID) [PMID 26549023]; NFKB1 (IntAct) [PMID 25609649]; NFX1 (BioGRID) [PMID 31059266]; NOP56 (BioGRID) [PMID 12777385]; NR2C2 (BioGRID) [PMID 30463901]; NUP42 (BioGRID) [PMID 29395067]; NXF1 (BioGRID) [PMID 22658674]; OASL (IntAct/BioGRID) [PMID 30833792]; OBSL1 (BioGRID) [PMID 24711643]; ODF2 (IntAct) [PMID 35709258]; OGFOD1 (BioGRID) [PMID 30581152]; OGT (BioGRID) [PMID 32994395]; OTUD4 (BioGRID) [PMID 29395067]; PABPC1 (IntAct/BioGRID) [PMID 19029303, 29395067, 35271311]; PABPC4 (BioGRID) [PMID 29395067]; PAGE4 (BioGRID) [PMID 32698014]; PAN2 (BioGRID) [PMID 23398456].
IGF2BP1 interacts with PARP1 (BioGRID) [PMID 35013556]; PARP12 (BioGRID) [PMID 29395067]; PATL1 (BioGRID) [PMID 29395067]; PCBP1 (BioGRID) [PMID 29395067]; PCBP2 (IntAct/BioGRID) [PMID 19029303, 29395067]; PCGF2 (DIP) [PMID 20543829]; PCGF6 (DIP) [PMID 20543829]; PHB1 (BioGRID) [PMID 27025967]; PHC2 (DIP) [PMID 20543829]; PHGDH (IntAct) [PMID 28877994]; PINK1 (BioGRID) [PMID 31300519]; PKHD1L1 (DIP) [PMID 20543829]; PLEKHA4 (BioGRID) [PMID 31091453]; PLEKHA7 (IntAct) [PMID 28877994]; POC5 (IntAct) [PMID 35709258]; PPP1CA (BioGRID) [PMID 29669786]; PPP1CC (BioGRID) [PMID 30344098]; PRC1 (BioGRID) [PMID 31586073]; PRKAB2 (IntAct) [PMID 24625528]; PRKN (BioGRID) [PMID 24244333, 32929329, 35256949, 35509820, 35987950]; PRKRA (IntAct/BioGRID) [PMID 17353931]; PRMT1 (BioGRID) [PMID 29395067, 34728620]; PRRC2A (BioGRID) [PMID 29395067]; PRRC2B (BioGRID) [PMID 29395067]; PRRC2C (BioGRID) [PMID 29395067].
IGF2BP1 interacts with PSPC1 (BioGRID) [PMID 35271311]; PSPH (IntAct) [PMID 17353931]; PTBP1 (IntAct/BioGRID) [PMID 19029303, 35271311]; PTBP2 (IntAct) [PMID 19029303]; PTCD3 (BioGRID) [PMID 29395067]; PUF60 (IntAct/BioGRID) [PMID 17353931]; PUM1 (BioGRID) [PMID 29395067]; QKI (IntAct/BioGRID) [PMID 19029303, 35271311]; R3HDM1 (BioGRID) [PMID 29395067]; R3HDM2 (BioGRID) [PMID 29395067]; RAB2A (BioGRID) [PMID 26344197]; RAF1 (BioGRID) [PMID 36244648]; RBM14 (BioGRID) [PMID 35271311]; RBM39 (BioGRID) [PMID 28302793]; RBM42 (BioGRID) [PMID 35271311]; RBM45 (IntAct/BioGRID) [PMID 26979993]; RBM47 (BioGRID) [PMID 29395067]; RBM8A (BioGRID) [PMID 35271311]; RBMS1 (BioGRID) [PMID 29395067]; RBMS2 (BioGRID) [PMID 29395067]; RBMY1A1 (IntAct) [PMID 19029303]; RC3H1 (BioGRID) [PMID 23663784, 29395067, 30209976]; RC3H2 (BioGRID) [PMID 23663784, 30209976]; RCBTB2 (BioGRID) [PMID 35271311]; RECQL4 (BioGRID) [PMID 29229926].
IGF2BP1 interacts with REST (BioGRID) [PMID 27976729]; RING1 (DIP) [PMID 20543829]; RIOK1 (BioGRID) [PMID 21081503]; RNF2 (DIP) [PMID 20543829]; RNF31 (BioGRID) [PMID 27545878]; RO60 (BioGRID) [PMID 35271311]; RPAP1 (BioGRID) [PMID 17643375]; RPL27A (BioGRID) [PMID 35271311]; RPL37A (BioGRID) [PMID 26344197]; RPL38 (BioGRID) [PMID 35271311]; RPL5 (BioGRID) [PMID 35271311]; RPLP1 (BioGRID) [PMID 35271311]; RPN1 (IntAct) [PMID 28877994]; RPRD1B (IntAct) [PMID 28877994]; RPS15A (BioGRID) [PMID 29395067]; RPS16 (BioGRID) [PMID 35271311]; RPS2 (BioGRID) [PMID 29395067, 35271311]; RPS20 (BioGRID) [PMID 34079125]; RPS4X (BioGRID) [PMID 35271311]; RPS6KB2 (BioGRID) [PMID 25324306]; RPSA (IntAct) [PMID 28877994]; RRBP1 (IntAct) [PMID 28877994]; RRS1 (IntAct/BioGRID) [PMID 28514442]; RSPRY1 (IntAct) [PMID 28877994]; RUFY1 (BioGRID) [PMID 36282215].
IGF2BP1 interacts with RUNX1 (BioGRID) [PMID 28533407]; SAFB (IntAct) [PMID 28877994]; SAMD4A (IntAct) [PMID 36931259]; SAMD4B (BioGRID) [PMID 29395067]; SATB1 (IntAct) [PMID 19029303]; SBDS (BioGRID) [PMID 19602484]; SDC4 (IntAct) [PMID 28877994]; SEC13 (IntAct) [PMID 28877994]; SEC23A (IntAct) [PMID 28877994]; SEC23B (IntAct) [PMID 28877994]; SEC24C (IntAct) [PMID 28877994]; SEC61B (BioGRID) [PMID 35271311]; SECISBP2 (BioGRID) [PMID 29395067]; SEH1L (IntAct) [PMID 28877994]; SEMA7A (IntAct) [PMID 28877994]; SEPHS1 (IntAct) [PMID 28877994]; SEPTIN2 (IntAct) [PMID 28877994]; SEPTIN7 (IntAct) [PMID 28877994]; SERBP1 (IntAct/BioGRID) [PMID 19029303, 34079125]; SERPINH1 (IntAct) [PMID 28877994]; SET (IntAct) [PMID 28877994]; SETD1A (IntAct) [PMID 28877994]; SF1 (IntAct) [PMID 28877994]; SFPQ (IntAct) [PMID 28877994]; SGF29 (IntAct) [PMID 28877994].
IGF2BP1 interacts with SGTA (IntAct) [PMID 28877994]; SH3GL1 (IntAct) [PMID 28877994]; SH3KBP1 (IntAct) [PMID 28877994]; SHKBP1 (IntAct) [PMID 28877994]; SINHCAF (BioGRID) [PMID 22865885]; SIPA1L3 (IntAct) [PMID 28877994]; SLBP (IntAct) [PMID 28877994]; SLIRP (BioGRID) [PMID 32877691]; SMG1 (BioGRID) [PMID 29395067]; SMN1 (IntAct) [PMID 28877994]; SMN2 (IntAct) [PMID 28877994]; SMTN (IntAct) [PMID 28877994]; SMYD2 (IntAct/BioGRID) [PMID 17353931]; SNAI1 (BioGRID) [PMID 29331416]; SNCA (BioGRID) [PMID 36634849]; SNRNP70 (IntAct/BioGRID) [PMID 28877994, 29802200]; SNRPA (BioGRID) [PMID 35271311]; SNRPB (BioGRID) [PMID 35271311]; SNRPC (BioGRID) [PMID 35271311]; SNW1 (IntAct) [PMID 28877994]; SNX9 (IntAct) [PMID 28877994]; SORBS1 (IntAct) [PMID 28877994]; SORBS2 (IntAct) [PMID 28877994]; SOX15 (IntAct/BioGRID) [PMID 35140242]; SOX2 (IntAct/BioGRID) [PMID 35140242].
IGF2BP1 interacts with SOX5 (IntAct/BioGRID) [PMID 35140242]; SOX6 (IntAct/BioGRID) [PMID 35140242]; SP7 (IntAct/BioGRID) [PMID 35140242]; SPINT1 (IntAct) [PMID 28877994]; SPOP (BioGRID) [PMID 32905556]; SPTAN1 (IntAct) [PMID 28877994]; SPTBN1 (IntAct) [PMID 28877994]; SQSTM1 (IntAct/BioGRID) [PMID 28877994, 30581152]; SRC (IntAct) [PMID 28877994]; SRP68 (BioGRID) [PMID 35271311]; SRP9 (BioGRID) [PMID 35271311]; SRRM2 (IntAct) [PMID 28877994]; SRRT (IntAct) [PMID 28877994]; SSB (BioGRID) [PMID 35271311]; SSR1 (IntAct) [PMID 28877994]; SSRP1 (BioGRID) [PMID 35271311]; STAU1 (IntAct/BioGRID) [PMID 19029303, 23125841, 35271311]; STAU2 (IntAct/BioGRID) [PMID 19029303, 29395067, 35271311]; STIP1 (BioGRID) [PMID 33239621]; STOML2 (IntAct) [PMID 28877994]; STON2 (IntAct) [PMID 28877994]; STRAP (BioGRID) [PMID 29395067]; STRBP (BioGRID) [PMID 35271311]; STUB1 (BioGRID) [PMID 36587923]; SYNCRIP (IntAct/BioGRID) [PMID 19029303, 22939629, 29395067, 35271311].
IGF2BP1 interacts with TDRD3 (BioGRID) [PMID 29395067]; TDRKH (IntAct) [PMID 19029303]; TLE4 (BioGRID) [PMID 33361760]; TLX1 (IntAct/BioGRID) [PMID 35140242]; TLX2 (IntAct/BioGRID) [PMID 35140242]; TMPO (BioGRID) [PMID 28902428]; TNF (BioGRID) [PMID 27545878]; TNIP2 (BioGRID) [PMID 27609421]; TOP1 (BioGRID) [PMID 35271311]; TOP2A (BioGRID) [PMID 30581152]; TOP3B (BioGRID) [PMID 29395067]; TP53 (BioGRID) [PMID 20308539, 23443559, 32807901]; TP63 (BioGRID) [PMID 20308539]; TP73 (BioGRID) [PMID 20308539]; TRIM24 (BioGRID) [PMID 35803934]; TRIM25 (IntAct/BioGRID) [PMID 22810585, 29117863, 33436560]; TRIM28 (BioGRID) [PMID 29955894]; TRIM31 (BioGRID) [PMID 34650049]; TRIM50 (BioGRID) [PMID 28431233]; TRIM71 (BioGRID) [PMID 32816599]; TUBGCP2 (BioGRID) [PMID 23443559]; TUBGCP3 (BioGRID) [PMID 23443559]; TUBGCP4 (BioGRID) [PMID 23443559]; TUT4 (BioGRID) [PMID 29395067]; TUT7 (BioGRID) [PMID 29395067].
IGF2BP1 interacts with UBE2S (BioGRID) [PMID 27593939]; UBQLN1 (BioGRID) [PMID 33277362]; UBQLN2 (BioGRID) [PMID 30442662]; UFL1 (BioGRID) [PMID 32807901]; UPF1 (BioGRID) [PMID 29395067, 35271311]; USP10 (BioGRID) [PMID 29395067, 32382008]; USP14 (BioGRID) [PMID 30425250]; USP7 (BioGRID) [PMID 36243803]; VCAM1 (IntAct/BioGRID) [PMID 19738201, 22623428]; VDAC2 (BioGRID) [PMID 31536960]; VRK1 (BioGRID) [PMID 28927264]; WDR5 (BioGRID) [PMID 33022573]; WEE2-AS1 (BioGRID) [PMID 36123327]; WWOX (BioGRID) [PMID 24550385]; WWP2 (BioGRID) [PMID 31048545]; XPO1 (BioGRID) [PMID 26673895]; YBX1 (IntAct/BioGRID) [PMID 19029303, 22118625, 35271311]; YBX3 (IntAct) [PMID 19029303]; YTHDF1 (BioGRID) [PMID 29395067]; YTHDF2 (BioGRID) [PMID 29395067]; YTHDF3 (BioGRID) [PMID 29395067]; ZC3H18 (BioGRID) [PMID 29298432]; ZC3H7A (BioGRID) [PMID 29395067]; ZC3HAV1 (BioGRID) [PMID 29395067]; ZCCHC3 (BioGRID) [PMID 29395067].
IGF2BP1 interacts with ZEB1 (BioGRID) [PMID 34462429]; ZFP36 (BioGRID) [PMID 29395067]; ZFP36L1 (IntAct) [PMID 36931259]; ZFR (BioGRID) [PMID 35271311]; ZNF326 (BioGRID) [PMID 35271311]; ZNF746 (BioGRID) [PMID 25315684]; ZRANB1 (BioGRID) [PMID 35944360].
IGF2BP1 is affected by messenger RNA (IntAct) [PMID 11278713, 12024010, 14681455, 19029303, 23640942].
IGF2BP1 is in a complex with ACTA2 (CORUM) [PMID 12777385]; ACTG2 (CORUM) [PMID 12777385]; BRIX1 (CORUM) [PMID 12777385]; DDX21 (CORUM) [PMID 12777385]; DHX9 (IntAct/CORUM) [PMID 11278713, 12024010, 12777385, 14681455, 19029303, 23640942]; EBNA1BP2 (CORUM) [PMID 12777385]; EEF1A1 (CORUM) [PMID 12777385]; EEF2 (CORUM) [PMID 12777385]; ELAVL1 (CORUM) [PMID 19029303]; FBL (CORUM) [PMID 12777385]; GNL3 (CORUM) [PMID 12777385]; H1-10 (CORUM) [PMID 12777385]; H1-3 (CORUM) [PMID 12777385]; H2BC14 (CORUM) [PMID 12777385]; HNRNPA1 (CORUM) [PMID 12777385]; HNRNPM (CORUM) [PMID 12777385]; HNRNPU (IntAct/CORUM) [PMID 11278713, 12024010, 12777385, 14681455, 19029303, 23640942]; ILF2 (CORUM) [PMID 12777385]; ILF3 (CORUM) [PMID 12777385]; LUC7L2 (CORUM) [PMID 12777385]; LYAR (CORUM) [PMID 12777385]; MYBBP1A (CORUM) [PMID 12777385]; NAP1L1 (CORUM) [PMID 12777385]; NCL (CORUM) [PMID 12777385]; NOLC1 (CORUM) [PMID 12777385].
IGF2BP1 is in a complex with NOP56 (CORUM) [PMID 12777385]; NOP58 (CORUM) [PMID 12777385]; NPM1 (CORUM) [PMID 12777385]; PWP1 (CORUM) [PMID 12777385]; RBM28 (CORUM) [PMID 12777385]; RPL10 (CORUM) [PMID 12777385]; RPL10A (CORUM) [PMID 12777385]; RPL11 (CORUM) [PMID 12777385]; RPL12 (CORUM) [PMID 12777385]; RPL13 (CORUM) [PMID 12777385]; RPL13A (CORUM) [PMID 12777385]; RPL14 (CORUM) [PMID 12777385]; RPL15 (CORUM) [PMID 12777385]; RPL17 (CORUM) [PMID 12777385]; RPL18 (CORUM) [PMID 12777385]; RPL18A (CORUM) [PMID 12777385]; RPL19 (CORUM) [PMID 12777385]; RPL21 (CORUM) [PMID 12777385]; RPL22 (CORUM) [PMID 12777385]; RPL23 (CORUM) [PMID 12777385]; RPL23A (CORUM) [PMID 12777385]; RPL24 (CORUM) [PMID 12777385]; RPL26 (CORUM) [PMID 12777385, 19029303]; RPL27 (CORUM) [PMID 12777385]; RPL27A (CORUM) [PMID 12777385].
IGF2BP1 is in a complex with RPL28 (CORUM) [PMID 12777385]; RPL29 (CORUM) [PMID 12777385]; RPL3 (CORUM) [PMID 12777385]; RPL30 (CORUM) [PMID 12777385]; RPL31 (CORUM) [PMID 12777385]; RPL32 (CORUM) [PMID 12777385]; RPL35 (CORUM) [PMID 12777385]; RPL35A (CORUM) [PMID 12777385]; RPL36 (CORUM) [PMID 12777385]; RPL36A (CORUM) [PMID 12777385]; RPL37A (CORUM) [PMID 12777385]; RPL39 (CORUM) [PMID 12777385]; RPL4 (CORUM) [PMID 12777385]; RPL5 (CORUM) [PMID 12777385]; RPL6 (CORUM) [PMID 12777385]; RPL7 (CORUM) [PMID 12777385]; RPL7A (CORUM) [PMID 12777385]; RPL8 (CORUM) [PMID 12777385]; RPL9 (CORUM) [PMID 12777385]; RPL9P7 (CORUM) [PMID 12777385]; RPL9P8 (CORUM) [PMID 12777385]; RPLP0 (CORUM) [PMID 12777385]; RPLP1 (CORUM) [PMID 12777385]; RPLP2 (CORUM) [PMID 12777385]; RPS11 (CORUM) [PMID 12777385].
IGF2BP1 is in a complex with RPS12 (CORUM) [PMID 12777385]; RPS13 (CORUM) [PMID 12777385]; RPS14 (CORUM) [PMID 12777385]; RPS15 (CORUM) [PMID 12777385]; RPS15A (CORUM) [PMID 12777385]; RPS16 (CORUM) [PMID 12777385]; RPS17 (CORUM) [PMID 12777385]; RPS18 (CORUM) [PMID 12777385]; RPS2 (CORUM) [PMID 12777385]; RPS23 (CORUM) [PMID 12777385]; RPS24 (CORUM) [PMID 12777385]; RPS29 (CORUM) [PMID 12777385]; RPS3A (CORUM) [PMID 12777385]; RPS6 (CORUM) [PMID 12777385, 19029303]; RPS7 (CORUM) [PMID 12777385]; RPS8 (CORUM) [PMID 12777385]; RPS9 (CORUM) [PMID 12777385]; RSL1D1 (CORUM) [PMID 12777385]; SCYL2 (CORUM) [PMID 12777385]; SLC25A5 (CORUM) [PMID 12777385]; SNU13 (CORUM) [PMID 12777385]; SRP14 (CORUM) [PMID 12777385]; SRPK1 (CORUM) [PMID 12777385]; STAU1 (CORUM) [PMID 19029303]; SYNCRIP (IntAct/CORUM) [PMID 11278713, 12024010, 14681455, 19029303, 23640942].
IGF2BP1 is in a complex with TCOF1 (CORUM) [PMID 12777385]; TOP1 (CORUM) [PMID 12777385]; TUBA1A (CORUM) [PMID 12777385]; TUBB1 (CORUM) [PMID 12777385]; TUFM (CORUM) [PMID 12777385]; U2AF1 (CORUM) [PMID 12777385]; U2AF2 (CORUM) [PMID 12777385]; YBX1 (IntAct/CORUM) [PMID 11278713, 12024010, 12777385, 14681455, 19029303, 23640942].